GO term: cellulose binding
Species: Schizosaccharomyces pombe
Database: Gene Ontology annotations
Description: Binding to cellulose.
Identifier: GO:0030248
Parent terms: is a polysaccharide binding
Aspect: molecular function
Evidence codes: IEA electronic annotation

Genes annotated directly (1):
- cbm1 (cellulose-binding domain-containing protein): enables, IEA
